GO term: pectin metabolic process
Species: Arabidopsis thaliana
Database: Gene Ontology annotations
Description: The chemical reactions and pathways involving pectin, a group of galacturonic acid-containing, water-soluble colloidal carbohydrates of high molecular weight and of net negative charge.
Identifier: GO:0045488
Synonyms: pectin metabolism
Parent terms: is a polysaccharide metabolic process
Child terms with annotated genes: pectin biosynthetic process (60); pectin catabolic process (108); mucilage pectin metabolic process (14); cell wall pectin metabolic process (30)
Aspect: biological process
Evidence codes: IDA direct assay; IEA electronic annotation; IMP mutant phenotype

Genes annotated directly (3):
- PME31 (pectin methylesterase 31): acts upstream of or within, IDA PMID:18936961
- CGR3 (uncharacterized protein): acts upstream of or within, IMP PMID:21422118 | involved in, IMP PMID:27208234; IEA
- AT3G49720 (uncharacterized protein): involved in, IMP PMID:27208234; IEA

Further genes annotated to more specific terms (172):
ADPG1, ARAD1, AT1G02810, AT1G04680, AT1G05310, AT1G11370, AT1G11590, AT1G11920, AT1G14020, AT1G23200, AT1G28240, AT1G30350, AT1G67750, AT1G76880, AT2G02720, AT2G03280, AT2G18840, AT2G19150, AT2G26440, AT2G26450, AT2G32580, AT2G36700, AT2G36710, AT2G45220, AT2G47280,
AT2G47550, AT2G47670, AT3G01270, AT3G02250, AT3G05610, AT3G05620, AT3G06830, AT3G07010, AT3G09540, AT3G10720, AT3G15720, AT3G17060, AT3G24130, AT3G24230, AT3G24670, AT3G26370, AT3G26610, AT3G27400, AT3G27980, AT3G42160, AT3G43270, AT3G47400, AT3G47670, AT3G49220, AT3G53190,
AT3G60730, AT3G62820, AT4G02250, AT4G02300, AT4G02320, AT4G03930, AT4G13210, AT4G13710, AT4G15980, AT4G22090, AT4G24780, AT4G28370, AT4G30260, AT4G32370, AT4G32375, AT4G32380, AT4G32460, AT4G33230, AT4G35670, AT59, AT5G04310, AT5G04960, AT5G04970, AT5G06700, AT5G07410,
AT5G07420, AT5G07430, AT5G09280, AT5G09760, AT5G15110, AT5G15740, AT5G18990, AT5G19730, AT5G20860, AT5G26810, AT5G27530, AT5G27870, AT5G44830, AT5G44840, AT5G48900, AT5G49180, AT5G51490, AT5G51500, AT5G55720, AT5G61680, AT5G63180, AT5G64640, AtkdsA1, ATKDSA2, ATPMEPCRB,
ATPMEPCRC, ATPMEPCRD, AVP1, BLH2, BLH4, EPC1, GALS1, GATL10, GATL2, GATL3, GATL4, GATL5, GATL6, GATL7, GAUT1, GAUT10, GAUT11, GAUT12, GAUT13, GAUT14, GAUT15, GAUT2, GAUT3, GAUT4, GAUT6,
GAUT7, GAUT9, HAE, IDA, IRX14, IRX3, LGT5, LGT8, LGT9, LUH, MGP4, MSR1, MSR2, PARVUS, PE11, PGAZAT, PME1, PME2, PME3, PME38, PME44, PME5, PME61, PME7, PMEPCRA,
PMEPCRF, PMR6, PPa2, PPME1, QRT1, QRT2, QUA1, QUA3, RGXT1, RGXT2, RGXT3, RHS12, RHS14, RWP1, TBL3, TSD2, UGD2, UGD3, VGD1, VGDH1, VGDH2, XGD1
